Organism: Homo sapiens
Source: Harmonizome dataset GO Molecular Function Annotations 2025
Set type: molecular function
Association: gene-molecular function associations from curated gene annotations
Measurement: association by literature curation

Genes (1):
- ALG9 (ALG9 alpha-1,2-mannosyltransferase)

Gene list: dol-P-Man:Man(6)GlcNAc(2)-PP-Dol alpha-1,2-mannosyltransferase activity
Catalysis of the reaction: alpha-D-man-(1->2)-alpha-D-Man-(1->2)-alpha-D-Man-(1->3)-(alpha-D-Man-(1->3)-alpha-D-Man-(1->6))-beta-D-Man-(1->4)-beta-D-GlcNAc-(1->4)-D-GlcNAc-diphosphodolichol + dolichyl D-mannosyl phosphate = H(+) + alpha-D-Man-(1->2)-alpha-D-Man-(1->2)-alpha-D-Man-(1->3)-(alpha-D-Man-(1->2)-alpha-D-Man-(1->3)-alpha-D-Man-(1->6))-beta-D-Man-(1->4)-beta-D-GlcNAc-(1->4)-D-GlcNAc-diphosphodolichol + dolichyl phosphate. (Gene Ontology, GO_0052926)
Link: http://amigo.geneontology.org/amigo/term/GO:0052926
